# Regulation of Supramolecular Fiber Organization (GO:1902903)

Organism: Homo sapiens
Source: Enrichr library GO Biological Process 2026
Set type: genes annotated to a Gene Ontology biological process
Resource: http://www.geneontology.org/

Genes (29):
ABL1, AKAP13, APOE, APP, ARL2, C9orf72, CAMSAP1, CAMSAP2, CAMSAP3, CHRNA7, CLASP2, CSF3, GBA2, GPX1, HAX1, HSPA8, INPPL1, KIF21A, MAP1A, MAP1B, MAP1S, MAP2, MAPRE3, MAPT, PARK7,
PIK3CA, PPP2CA, PRUNE1, XIRP2
